# Noonan syndrome 13

Organism: Xenopus tropicalis
Source: Alliance of Genome Resources disease annotations
Evidence codes: IEA electronic annotation

A Noonan syndrome characterized by developmental delay, variably impaired intellectual development, reduced postnatal growth, and craniofacial anomalies that has material basis in heterozygous mutation in the MAPK1 gene on chromosome 22q11.22, where the mutation enhances phosphorylation of the kinase.

Associated genes (1):
- mapk1 (mitogen-activated protein kinase 1): implicated via orthology, IEA based on MAPK1 (Hsa)

Identifier: DOID:0112161
Synonyms: MAPK1-RELATED CONDITION; NS13
Parent terms: is a autosomal dominant disease; is a Noonan syndrome
